Colon adenocarcinoma
Homo sapiens, miEAA, MNDR precursor

microRNAs (2):
hsa-mir-135b, hsa-mir-627
